PMC7393869-12974 2020 1898 MOESM4 ESM.xlsx-Chronic Neurodegeneration UP-Genes
Homo sapiens, Enrichr library Rummagene signatures

Study: PMC7393869
Set type: gene sets mined from supplementary tables of open-access papers
Resource: https://rummagene.com/

Labelled up (13):
GATAD2B, THBS4, COBL, LAMA4, TSC22D1, ESYT1, CAPN3, NR4A3, APP, CCN1, PEX5L, KLC1, RUSC1
